# regulation of vascular permeability

Organism: Canis lupus familiaris
Source: Gene Ontology annotations
Aspect: biological process
Evidence codes: IBA biological aspect of ancestor; IEA electronic annotation

Any process that modulates the extent to which blood vessels can be pervaded by fluid.

Genes annotated directly (1):
- PLVAP (plasmalemma vesicle associated protein): involved in, IBA; IEA

Genes annotated directly: involved in, IEA (6):
PLEC PRKAA1 GPR4 BCR CDH5 HRH1

Further genes annotated to more specific terms (15):
- TJP2 (tight junction protein 2)
- PTPRJ (protein tyrosine phosphatase receptor type J)
- SH3GL2 (SH3 domain containing GRB2 like 2, endophilin A1)
- CLDN5 (claudin 5)
- OCLN (occludin)
- ANGPT1 (angiopoietin 1)
- FERMT2 (FERM domain containing kindlin 2)
- TGFB1 (transforming growth factor beta 1)
- APOE (apolipoprotein E)
- PDE2A (phosphodiesterase 2A)
- TJP3 (tight junction protein 3)
- PDE3A (phosphodiesterase 3A)
- DDAH1 (dimethylarginine dimethylaminohydrolase 1)
- TRPV4 (transient receptor potential cation channel subfamily V member 4)
- TJP1 (tight junction protein 1)

Identifier: GO:0043114
Parent terms: is a vascular process in circulatory system; is a regulation of biological quality; part of blood circulation
Child terms with annotated genes: negative regulation of vascular permeability (8); positive regulation of vascular permeability (10); regulation of transport across blood-brain barrier (1); regulation of blood-brain barrier permeability (6)
